regulation of lipid storage
Canis lupus familiaris, Gene Ontology annotations

Any process that modulates the rate, frequency or extent of lipid storage. Lipid storage is the accumulation and maintenance in cells or tissues of lipids, compounds soluble in organic solvents but insoluble or sparingly soluble in aqueous solvents. Lipid reserves can be accumulated during early developmental stages for mobilization and utilization at later stages of development.

Identifier: GO:0010883
Parent terms: is a regulation of cellular process
Regulates: regulates lipid storage
Child terms with annotated genes: positive regulation of lipid storage (14); regulation of cholesterol storage (11); negative regulation of lipid storage (9); regulation of triglyceride storage (5)
Aspect: biological process
Evidence codes: IBA biological aspect of ancestor; IEA electronic annotation

Genes annotated directly (3):
- FTO (FTO alpha-ketoglutarate dependent dioxygenase): involved in, IBA
- NR1H2 (nuclear receptor subfamily 1 group H member 2): involved in, IBA
- ALKBH7 (alkB homolog 7): involved in, IEA

Further genes annotated to more specific terms (22):
A0A8I3NKA3, ABHD5, ACACB, APOB, APOC4, C3, CD36, CRP, EHD1, HILPDA, IKBKE, ITGAV, MSR1, PLIN2, PLIN3, PLIN5, PPARA, PPARD, PPARG, SREBF2, TTC39B, TTC39D
